Therapeutic Target Database, clinical trial target

Drugs by highest clinical status
Phase 3: VB-111 (modulator)
Phase 2: Drug 2862277
Phase 1: GSK1995057; AVX-470
Terminated: Anti-IFN gamma
Investigative: TNFR1 NAM (modulator); NM-9405; TNFmab; ADS-0101; Recombinant human TNF receptor (modulator); TNFcept (modulator); NM-2014 (modulator); ALF-421 (modulator); Anti-TNF human mabs

Function: The adapter molecule FADD recruits caspase-8 to the activated receptor. The resulting death-inducing signaling complex (DISC) performs caspase-8 proteolytic activation which initiates the subsequent cascade of caspases (aspartate-specific cysteine proteases) mediating apoptosis. Contributes to the induction of non-cytocidal TNF effects including anti-viral state and activation of the acid sphingomyelinase. Receptor for TNFSF2/TNF-alpha and homotrimeric TNFSF1/lymphotoxin-alpha.
Class: Cytokine receptor
Synonyms: p60; p55; Tumor necrosis factor-binding protein 1; Tumor necrosis factor receptor superfamily member 1A; Tumor necrosis factor receptor 1; TNFR1; TNFR-I; TNFAR; TNF-RI; TBPI; CD120a
Gene: TNFRSF1A
Target: Tumor necrosis factor receptor type I (TNF-R1)
